Organism: Homo sapiens
Source: Human Reference Atlas ASCT+B tables
Organ: heart

Gene markers (3):
FASN, GPAM, LEP

Cell type: adipocyte, heart
Located in: cardiac muscle of right atrium; atrioventricular node; cardiac muscle of left atrium; left ventricle myocardium; cardiac muscle tissue of interventricular septum; right ventricle myocardium; epicardium
